obesity hyperphagic
Rattus norvegicus, PTMsigDB

Category: disease-associated sites curated by PhosphoSitePlus

Proteins with sites that go up (3):
- Irs1 (insulin receptor substrate 1): S307 up; PMID 16267124
- Nos3 (nitric oxide synthase 3): S1176 up; PMID 24113524
- Ppp1r12a (protein phosphatase 1, regulatory subunit 12A): T697 up; PMID 16267124

Proteins with sites that go down (2):
- Tp53 (tumor protein p53): K380-ac down
- Akt1 (AKT serine/threonine kinase 1): T308 down; PMID 16267124
